Organism: Homo sapiens
Source: Gene Ontology annotations
Aspect: cellular component
Evidence codes: IBA biological aspect of ancestor; IPI physical interaction

Genes annotated directly (4):
- BUB3: part of, IPI PMID:27509861; IBA
- CDC20 (cell division cycle 20): part of, IPI PMID:27509861
- BUB1B: part of, IPI PMID:27509861
- MAD2L1: part of, IPI PMID:27509861

GO term: mitotic checkpoint complex
A multiprotein complex that functions as a mitotic checkpoint inhibitor of the anaphase-promoting complex/cyclosome (APC/C). In budding yeast this complex consists of Mad2p, Mad3p, Bub3p and Cdc20p, and in mammalian cells it consists of MAD2, BUBR1, BUB3, and CDC20.
Identifier: GO:0033597
Synonyms: MCC
Parent terms: is a nuclear protein-containing complex
